Organism: Homo sapiens
Source: miEAA, miRWalk GO mature

microRNAs (19):
hsa-miR-7-5p hsa-miR-196a-5p hsa-miR-196b-5p hsa-miR-342-3p hsa-miR-23a-3p hsa-miR-103a-3p hsa-miR-92a-3p hsa-miR-148b-3p hsa-miR-221-3p hsa-miR-335-5p hsa-miR-423-5p hsa-miR-320a-3p hsa-miR-23b-3p hsa-miR-186-5p hsa-miR-34a-5p hsa-miR-484 hsa-miR-26b-5p hsa-miR-375-3p hsa-miR-877-3p

microRNA set: GO0005328 neurotransmitter:sodium symporter activity
